Set: mcalpain
Species: Homo sapiens
Database: Harmonizome dataset GeneRIF Biological Term Annotations
Set type: biological term
Association: gene-biological term associations from literature-supported statements describing functions of genes
Measurement: association by literature curation

Genes (16):
- ACAN (aggrecan)
- CAPN1 (calpain 1)
- CAPN2 (calpain 2)
- CASP3 (caspase 3)
- CASR (calcium sensing receptor)
- CDH5 (cadherin 5)
- EGF (epidermal growth factor)
- HSPA9 (heat shock protein family A (Hsp70) member 9)
- IGFBP1 (insulin like growth factor binding protein 1)
- IGFBP2 (insulin like growth factor binding protein 2)
- IGFBP3 (insulin like growth factor binding protein 3)
- MAPK14 (mitogen-activated protein kinase 14)
- MAPK8 (mitogen-activated protein kinase 8)
- NMT2 (N-myristoyltransferase 2)
- RHOA (ras homolog family member A)
- TRPM7 (transient receptor potential cation channel subfamily M member 7)
